GO term: xylulose metabolic process
Species: Canis lupus familiaris
Database: Gene Ontology annotations
Description: The chemical reactions and pathways involving xylulose, the ketopentose threo-2-pentulose.
Identifier: GO:0005997
Synonyms: xylulose metabolism
Parent terms: is a pentose metabolic process
Aspect: biological process
Evidence codes: IBA biological aspect of ancestor; IEA electronic annotation

Genes annotated directly (3):
- XYLB (xylulokinase): involved in, IBA; IEA
- DCXR (dicarbonyl and L-xylulose reductase): involved in, IBA; IEA
- CBR2 (carbonyl reductase 2): involved in, IBA; IEA
